hand-foot-genital syndrome
Rattus norvegicus, Rat Genome Database disease ontology annotations

A syndrome characterized by distal limb defects (short thumbs and first toes, clinodactyly of the fifth fingers, delayed ossification of the wrist and ankle bones), urogenital defects and that has material basis in heterozygous mutation in the HOXA13 gene on chromosome 7p15.

Identifier: DOID:0060739
Synonyms: hand-foot-uterus syndrome; HFG; HFGS; HFG syndrome; HFU; HFU syndrome
Parent terms: is a autosomal dominant disease; is a syndrome; is a Congenital Foot Deformities; is a Urogenital Abnormalities; is a Congenital Hand Deformities; is a Multiple Abnormalities
Evidence codes: ISO sequence orthology; ISS sequence or structural similarity

Genes annotated directly (1):
- Hoxa13 (homeo box A13): ISO from OMIM; ISO from ClinVar PMID:10839976; ISO from CTD PMID:24239177; 2 more
